Gene list: ampa
Species: Homo sapiens
Database: Harmonizome dataset GeneRIF Biological Term Annotations
Set type: biological term
Association: gene-biological term associations from literature-supported statements describing functions of genes
Measurement: association by literature curation

Genes (33):
- PTEN (phosphatase and tensin homolog)
- CNDP2 (carnosine dipeptidase 2)
- AKT1 (AKT serine/threonine kinase 1)
- TSPAN7 (tetraspanin 7)
- GRIA2 (glutamate ionotropic receptor AMPA type subunit 2)
- AGAP2 (ArfGAP with GTPase domain, ankyrin repeat and PH domain 2)
- GRIA3 (glutamate ionotropic receptor AMPA type subunit 3)
- BAX (BCL2 associated X, apoptosis regulator)
- MPDZ (multiple PDZ domain crumbs cell polarity complex component)
- AGAP3 (ArfGAP with GTPase domain, ankyrin repeat and PH domain 3)
- GRIN2B (glutamate ionotropic receptor NMDA type subunit 2B)
- GRIA1 (glutamate ionotropic receptor AMPA type subunit 1)
- AP4M1 (adaptor related protein complex 4 subunit mu 1)
- GRIA4 (glutamate ionotropic receptor AMPA type subunit 4)
- DRD5 (dopamine receptor D5)
- DRD1 (dopamine receptor D1)
- GRIN2A (glutamate ionotropic receptor NMDA type subunit 2A)
- CDK5R1 (cyclin dependent kinase 5 regulatory subunit 1)
- CNIH1 (cornichon family member 1)
- CACNG2 (calcium voltage-gated channel auxiliary subunit gamma 2)
- PICALM (phosphatidylinositol binding clathrin assembly protein)
- ADAM22 (ADAM metallopeptidase domain 22)
- NEDD4 (NEDD4 E3 ubiquitin protein ligase)
- ADARB1 (adenosine deaminase RNA specific B1)
- ADRB2 (adrenoceptor beta 2)
- ARC (activity regulated cytoskeleton associated protein)
- AKAP5 (A-kinase anchoring protein 5)
- GRID2 (glutamate ionotropic receptor delta type subunit 2)
- NSF (N-ethylmaleimide sensitive factor, vesicle fusing ATPase)
- HOMER1 (homer scaffold protein 1)
- BDNF (brain derived neurotrophic factor)
- APP (amyloid beta precursor protein)
- EGFR (epidermal growth factor receptor)
